# protein phosphatase regulator activity

Organism: Mus musculus
Source: Gene Ontology annotations
Aspect: molecular function
Evidence codes: IBA biological aspect of ancestor; IDA direct assay; IEA electronic annotation; ISA sequence alignment; ISO sequence orthology; ISS sequence or structural similarity

Binds to and modulates the activity of a protein phosphatase.

Genes annotated directly (22):
- Arpp19 (cAMP-regulated phosphoprotein 19): enables, ISS
- Cdca2 (cell division cycle associated 2): enables, ISO; IEA
- Csnk2a1 (casein kinase 2, alpha 1 polypeptide): enables, IDA PMID:15284227
- Ensa (endosulfine alpha): enables, ISS
- Igbp1 (immunoglobulin (CD79A) binding protein 1): enables, IBA; ISO
- Ppp1r14b (protein phosphatase 1, regulatory inhibitor subunit 14B): enables, ISO; IEA
- Ppp1r15a (protein phosphatase 1, regulatory subunit 15A): enables, IDA (part of response to endoplasmic reticulum stress; part of regulation of translational initiation in response to stress) PMID:11381086; IBA; ISO
- Ppp1r15b (protein phosphatase 1, regulatory subunit 15B): enables, IDA PMID:14638860; IBA; IEA; ISO
- Ppp1r7 (protein phosphatase 1, regulatory subunit 7): enables, ISO; IBA
- Ppp1r8 (protein phosphatase 1, regulatory subunit 8): enables, IDA PMID:14640981
- Ppp2r1a (protein phosphatase 2, regulatory subunit A, alpha): enables, ISS; IBA; ISO
- Ppp2r2a (protein phosphatase 2, regulatory subunit B, alpha): enables, IDA PMID:39003739; IEA; IBA; ISO
- Ppp2r2b (protein phosphatase 2, regulatory subunit B, beta): enables, IEA; IBA
- Ppp2r2c (protein phosphatase 2, regulatory subunit B, gamma): enables, IEA; IBA
- Ppp2r2d (protein phosphatase 2, regulatory subunit B, delta): enables, IDA PMID:39003739; IEA; ISS; IBA
- Ppp2r3d (protein phosphatase 2 (formerly 2A), regulatory subunit B'', delta): enables, IDA PMID:9927208; IBA
- Ppp4r2 (protein phosphatase 4, regulatory subunit 2): enables, IEA; ISS; IBA; ISO
- Ppp4r4 (protein phosphatase 4, regulatory subunit 4): enables, ISO; IBA
- Ppp6r1 (protein phosphatase 6, regulatory subunit 1): enables, IBA; IEA; ISO PMID:16769727
- Ppp6r2 (protein phosphatase 6, regulatory subunit 2): enables, IBA; ISA PMID:16769727
- Ppp6r3 (protein phosphatase 6, regulatory subunit 3): enables, IBA; ISO PMID:16769727
- Wbp11 (WW domain binding protein 11): enables, IDA PMID:14640981; IBA

Genes annotated directly: enables, ISS; IEA; ISO (4):
Ankrd28 Cnep1r1 Ppp1r10 Ptpa

Genes annotated directly: enables, IEA (9):
- Ppp1r14bl (protein phosphatase 1, regulatory inhibitor subunit 14B like)
- Ppp1r14c (protein phosphatase 1, regulatory inhibitor subunit 14C)
- Ppp1r16a (protein phosphatase 1, regulatory subunit 16A)
- Ppp2r5b (protein phosphatase 2, regulatory subunit B', beta)
- Ppp2r5e (protein phosphatase 2, regulatory subunit B', epsilon)
- Ppp4r3a (protein phosphatase 4 regulatory subunit 3A)
- Ppp4r3b (protein phosphatase 4 regulatory subunit 3B)
- Ppp4r3c1 (protein phosphatase 4 regulatory subunit 3C1)
- Ppp4r3c2 (protein phosphatase 4 regulatory subunit 3C2)

Genes annotated directly: enables, IEA; ISO (5):
Ppp2r5d, Ppp2r5a, Ppp1r3b, Ppp1r16b, Ppp2r5c

Genes annotated directly: enables, IBA (6):
- Ppp2r1b (protein phosphatase 2, regulatory subunit A, beta)
- Ppp1r11 (protein phosphatase 1, regulatory inhibitor subunit 11)
- Ppp2r3a (protein phosphatase 2, regulatory subunit B'', alpha)
- Igbp1b (immunoglobulin (CD79A) binding protein 1b)
- Cntrl (centriolin)
- Ppp4r1 (protein phosphatase 4, regulatory subunit 1)

Further genes annotated to more specific terms (57):
Calm2 Siglech Trir Hsp90ab1 Myoz1 Ppp1r14d Gna12 Ambra1 Ptn Rcan1 2810408A11Rik Ywhab Ppp1r2 Tiprl Bod1 Rcan2 Pabir2 Cry2 Ppp1r12b Ppp1r12c Tmem225 Sirpa Vrk3 Calm1 Ppp1r1a
Cip2a Calm3 Ppp1r17 Rcan3 Ywhae Hsp90b1 Smtnl1 Cd33 Ppp1r1b Pabir1 Lgals3 Pabir3 Cabin1 Mgat5 Phactr4 Dmpk Slc39a10 Ppp1r12a Tprn Ppp1r14a Ppp3r1 Lmtk2 Ppp1r26 Igfbp2 Ppp1r1c
Ppp3r2 Cmya5 Igfbp3 Ppp1r9b Ppme1 B3gat3 Prr3

Identifier: GO:0019888
Parent terms: is a phosphatase regulator activity
Child terms with annotated genes: protein phosphatase inhibitor activity (45); calcium-dependent protein serine/threonine phosphatase regulator activity (5); myosin phosphatase regulator activity (7); protein phosphatase activator activity (25)
